GO term: tRNA methyltransferase activity
Species: Candida albicans SC5314
Database: Gene Ontology annotations
Description: Catalysis of the transfer of a methyl group from a donor to a nucleoside residue in a tRNA molecule. The methyl group can be transfered to the nucleobase or to the ribose group of the nucleoside.
Identifier: GO:0008175
Parent terms: is a RNA methyltransferase activity; is a catalytic activity, acting on a tRNA
Child terms with annotated genes: tRNA (uridine) methyltransferase activity (2); tRNA (guanine) methyltransferase activity (5); tRNA (adenine) methyltransferase activity (1); tRNA (cytidine) methyltransferase activity (3)
Aspect: molecular function
Evidence codes: IBA biological aspect of ancestor

Genes annotated directly: enables, IBA (5):
- CAALFM_C101150CA (tRNA methyltransferase)
- CAALFM_C403730CA (tRNA (guanine) methyltransferase)
- CAALFM_CR00670CA (tRNA:m4X modification enzyme)
- CAALFM_CR03160WA (tRNA methyltransferase)
- TRM12 (Trm12p)

Further genes annotated to more specific terms (10):
- CAALFM_C307400WA (tRNA methyltransferase)
- TRM1 (tRNA (guanine26-N2)-dimethyltransferase)
- TRM9 (tRNA (carboxymethyluridine(34)-5-O)-methyltransferase)
- ABP140 (Abp140p)
- CAALFM_C206480WA (tRNA (guanine(9)-N(1))-methyltransferase)
- CAALFM_CR08940WA (tRNA 1-methyladenosine methyltransferase subunit)
- CAALFM_C403830WA (tRNA (guanosine(18)-2'-O)-methyltransferase)
- CAALFM_CR04300WA (tRNA (cytosine-5-)-methyltransferase)
- CAALFM_C104530CA (tRNA (uracil) methyltransferase)
- CAALFM_C404810CA (tRNA (guanine46-N7)-methyltransferase)
